GO term: FHF complex
Species: Xenopus tropicalis
Database: Gene Ontology annotations
Description: A protein complex that is composed of AKTIP/FTS, FAM160A2/p107FHIP, and one or more members of the Hook family of proteins, HOOK1, HOOK2, and HOOK3. The complex is thought to promote vesicle trafficking and/or fusion, and associates with the homotypic vesicular sorting complex (the HOPS complex).
Identifier: GO:0070695
Parent terms: is a protein-containing complex; part of cytoplasm
Aspect: cellular component
Evidence codes: IBA biological aspect of ancestor; ISS sequence or structural similarity

Genes annotated directly (2):
- aktip (AKT interacting protein): part of, ISS
- fhip1b (FHF complex subunit HOOK interacting protein 1B): part of, IBA
